Compound: BS-181
Species: Homo sapiens
Database: Probes & Drugs

Targets (15):
- CCNB1 (cyclin B1): cellular pActivity 4.85
- CCND1 (cyclin D1): biochemical pActivity 4.35
- CCNE1 (cyclin E1): cellular pActivity 5.75
- CCNH (cyclin H): biochemical pActivity 7.68
- CCNT1 (cyclin T1): biochemical pActivity 5.75
- CDK1 (cyclin dependent kinase 1): biochemical pActivity 4.97
- CDK2 (cyclin dependent kinase 2): inhibitor; biochemical pActivity 6.06
- CDK4 (cyclin dependent kinase 4): biochemical pActivity 4.35
- CDK5 (cyclin dependent kinase 5): biochemical pActivity 5.43
- CDK5R1 (cyclin dependent kinase 5 regulatory subunit 1): biochemical pActivity 5.43
- CDK6 (cyclin dependent kinase 6): biochemical pActivity 4.33
- CDK7 (cyclin dependent kinase 7): biochemical pActivity 7.68
- CDK8 (cyclin dependent kinase 8): biochemical pActivity 5.38
- CDK9 (cyclin dependent kinase 9): biochemical pActivity 5.52
- MNAT1 (MNAT1 component of CDK activating kinase): biochemical pActivity 6.87
